NAB2 (NGFI-A binding protein 2)
Homo sapiens, RegNetwork

Targets (3):
- BCAR1 (BCAR1 scaffold protein, Cas family member)
- RBL2 (RB transcriptional corepressor like 2)
- EGR1 (early growth response 1)
